Organism: Rattus norvegicus
Source: Gene Ontology annotations
Aspect: biological process
Evidence codes: IDA direct assay; IEA electronic annotation; ISO sequence orthology

Genes annotated directly (7):
- Il7r (interleukin 7 receptor): involved in, IEA; ISO
- Jak1 (Janus kinase 1): acts upstream of or within, ISO
- Tgfb1 (transforming growth factor, beta 1): involved in, IEA; ISO
- Il6 (interleukin 6): acts upstream of, ISO | involved in, IEA; ISO
- Ret (ret proto-oncogene): acts upstream of or within, ISO
- Gfra2 (GDNF family receptor alpha 2): acts upstream of or within, ISO
- Ifng (interferon gamma): involved in, IDA (part of type II interferon-mediated signaling pathway) PMID:20624457

Genes annotated directly: involved in, ISO (7):
- Ccl5 (C-C motif chemokine ligand 5)
- Crlf2 (cytokine receptor-like factor 2)
- Lif (LIF, interleukin 6 family cytokine)
- Mgat5 (alpha-1,6-mannosylglycoprotein 6-beta-N-acetylglucosaminyltransferase)
- Nlk (nemo like kinase)
- Nmi (N-myc (and STAT) interactor)
- Tslp (thymic stromal lymphopoietin)

Shown not to apply (1):
- Tslp : involved in, ISO

Further genes annotated to more specific terms (59):
Adipor1 Agap2 Akr1b1 Calm1 Calm2 Calm3 Camk2a Cntf Cpap Crlf3 Cxcl6 Cyp1b1 Ep300 Erbb4 F2r Gh1 Ghr Hes1 Hes5 Ifne Ifnl1 Il10 Il10ra Il10rb Il12a
Il12b Il12rb1 Il12rb2 Il23a Il23r Il4 Il5 Jak2 Kit Lep Mir221 Notch1 Prl Prl2a1 Prl2b1 Prl3b1 Prl3c1 Prl3d1l1 Prl3d4 Prl4a1 Prl5a1 Prl6a1 Prl7a3 Prl7b1 Prl7c1
Prl7d1 Prl8a4 Prl8a5 Prl8a7 Prl8a9 Stra6 Tlr2 Usp1 Wdr48

GO term: positive regulation of receptor signaling pathway via STAT
Any process that activates or increases the frequency, rate or extent of receptor signaling pathway via STAT.
Identifier: GO:1904894
Synonyms: positive regulation of kinase activated-STAT cascade; positive regulation of kinase-STAT cascade; positive regulation of STAT signalling pathway; up regulation of kinase activated-STAT cascade; up regulation of kinase-STAT cascade; up regulation of STAT cascade
Parent terms: is a positive regulation of signal transduction; is a regulation of receptor signaling pathway via STAT
Regulates: positively regulates cell surface receptor signaling pathway via STAT
Child terms with annotated genes: positive regulation of receptor signaling pathway via JAK-STAT (61)
